Organism: Danio rerio
Source: ZFIN single-gene phenotypes, by affected structure or process
Aspect: biological process

Genes whose perturbation gives this phenotype (2):
- dctn1a (dynactin subunit 1a): (disrupted) dctn1a<s309/s309> (TL) ZDB-PUB-080924-4
- prkci (protein kinase C, iota): (disrupted) prkci<m567/m567>; knu3Tg ZDB-PUB-070924-5

Further genes annotated to more specific terms (2):
cetn4, irag2

Phenotype: nuclear migration
The directed movement of the nucleus to a specific location within a cell.
Identifier: GO:0007097
Synonyms: establishment of position of nucleus; nuclear movement; nuclear positioning; nucleus migration; nucleus positioning; positioning of nucleus
Parent terms: is a intracellular transport; is a nucleus localization; is a establishment of organelle localization
Child terms with annotated genes: interkinetic nuclear migration (1); pronuclear migration (1)
